Disease: Mesothelioma
Species: Rattus norvegicus
Database: Rat Genome Database disease ontology annotations
Description: A tumor derived from mesothelial tissue (peritoneum, pleura, pericardium). It appears as broad sheets of cells, with some regions containing spindle-shaped, sarcoma-like cells and other regions showing adenomatous patterns. Pleural mesotheliomas have been linked to exposure to asbestos. (Dorland, 27th ed)
Identifier: DOID:9003566
Synonyms: Mesotheliomas
Parent terms: is a adenoma; is a Mesothelial Neoplasms
Child terms with annotated genes: malignant mesothelioma (140); benign mesothelioma (1)
Evidence codes: IAGP association of genotype and phenotype; IEP expression pattern; ISO sequence orthology

Genes annotated directly (51):
- Adnp (activity-dependent neuroprotector homeobox): ISO from ClinVar PMID:25741868
- Apc (APC regulator of WNT signaling pathway): ISO from CTD PMID:17659810
- Bap1 (BRCA1 associated deubiquitinase 1): ISO from ClinVar; ISO from CTD PMID:21642991
- Birc3 (baculoviral IAP repeat-containing 3): ameliorates, ISO PMID:31964418
- Birc5 (baculoviral IAP repeat-containing 5): exacerbates, ISO PMID:31964418
- Cat (catalase): ISO from CTD PMID:11283936
- Cdh1 (cadherin 1): ISO from CTD PMID:15639718
- Cdkn1b (cyclin-dependent kinase inhibitor 1B): ISO from CTD PMID:18301454
- Cdkn2a (cyclin-dependent kinase inhibitor 2A): IAGP PMID:20065947; ISO from CTD PMID:18379362
- Cdkn2b (cyclin-dependent kinase inhibitor 2B): IAGP PMID:20065947
- Dio2 (iodothyronine deiodinase 2): ISO from CTD PMID:11425850
- Dnajc13 (DnaJ heat shock protein family (Hsp40) member C13): ISO from ClinVar PMID:25741868
- Egfr (epidermal growth factor receptor): ISO from CTD PMID:21787763
- Egr1 (early growth response 1): ISO from CTD PMID:15878867
- Eid1 (EP300 interacting inhibitor of differentiation 1): ISO from CTD PMID:15920167
- Ephx1 (epoxide hydrolase 1): ISO PMID:16697254
- Esr1 (estrogen receptor 1): ISO from CTD PMID:15639718; ISO PMID:17659810
- Ext2 (exostosin glycosyltransferase 2): ISO from ClinVar PMID:25741868
- Fgf1 (fibroblast growth factor 1): ISO from CTD PMID:15878867
- Fgf2 (fibroblast growth factor 2): ISO from CTD PMID:15878867
- Fhit (fragile histidine triad diadenosine triphosphatase): ISO from CTD PMID:14569398
- Gdf10 (growth differentiation factor 10): ISO from CTD PMID:18949431
- Gpc3 (glypican 3): ISO from CTD PMID:10656689
- Gsn (gelsolin): ISO from CTD PMID:15920167
- Gstm1 (glutathione S-transferase mu 1): ISO from CTD PMID:17290392
- Hps1 (HPS1, biogenesis of lysosomal organelles complex 3 subunit 1): ISO from ClinVar PMID:25741868
- Ifng (interferon gamma): ISO from CTD PMID:12768194
- Itln1 (intelectin 1): ISO from CTD PMID:15777968
- Jmjd6 (jumonji domain containing 6, arginine demethylase and lysine hydroxylase): ISO from CTD PMID:30619488
- Msln (mesothelin): IEP PMID:18505465; ISO from CTD PMID:11751476; ISO PMID:17785569
- Mtor (mechanistic target of rapamycin kinase): ISO from CTD PMID:21358348
- Muc1 (mucin 1, cell surface associated): ISO from CTD PMID:18454162
- Myo18b (myosin XVIIIb): ISO from CTD PMID:17294804
- Nf2 (NF2, moesin-ezrin-radixin like (MERLIN) tumor suppressor): ISO from ClinVar; ISO from CTD PMID:12136076
- Nme2 (NME/NM23 nucleoside diphosphate kinase 2): ISO from CTD PMID:15920167
- Pdgfa (platelet derived growth factor subunit A): ISO from CTD PMID:11415934
- Pdgfc (platelet derived growth factor C): ISO from CTD PMID:15920167
- Pgr (progesterone receptor): ISO from CTD PMID:15639718
- Ppp1r14a (protein phosphatase 1, regulatory (inhibitor) subunit 14A): ISO from CTD PMID:18835652
- Puf60 (poly-U binding splicing factor 60): ISO from CTD PMID:21435101
- Rassf1 (Ras association domain family member 1): ISO from CTD PMID:12082623
- Slc6a20a (solute carrier family 6 member 20a): ISO from CTD PMID:17659810
- Sod2 (superoxide dismutase 2): ISO from CTD PMID:11283936
- Spp1 (secreted phosphoprotein 1): ISO from CTD PMID:16221779
- Syk (spleen associated tyrosine kinase): ISO from CTD PMID:17659810
- Tnc (tenascin C): ISO PMID:16928692 | disease progression, ISO PMID:12605648
- Tp53 (tumor protein p53): ISO from ClinVar; ISO from CTD PMID:12151629
- Txnrd1 (thioredoxin reductase 1): ISO from CTD PMID:17316382
- Xiap (X-linked inhibitor of apoptosis): ameliorates, ISO PMID:31964418
- Xrcc1 (X-ray repair cross complementing 1): ISO from CTD PMID:16564556
- Xrcc3 (X-ray repair cross complementing 3): ISO from CTD PMID:16564556

Genes annotated directly: ISO from ClinVar (198):
Abcb10, Aco1, Adss2, Agfg1, Ankib1, Ankmy1, Ankrd55, Ap5z1, Arhgap17, Arhgap40, Arih1, Art3, Atp23, Atp5me, Atp5po, Atp6v0a1, Atxn7l2, B4galt4, Bbs4, Bcl10, Bcl9, Bnip2, Braf, Brd8, C1s,
Calr, Capn3, Card11, Carmil1, Ccdc93, Cdc123, Cdc42bpb, Cdc6, Cdca8, Cfap418, Clstn1, Cnot12, Cops7a, Cpne7, Cuedc2, Cux1, Cxcr1, Dapk1, Dapk2, Ddx54, Decr2, Dgcr8, Dmac2, Dnah3, Dnaja3,
Dnali1, Dock5, Dok5, Dpy19l1, Dusp22, E2f4, Efemp1, Efr3a, Elovl5, Emc9, Eps15l1, Eps8l1, Extl1, Fhod3, Gcc2, Glod4, Gmps, Gnpda1, Grik2, Gtf3a, Hells, Hibch, Hsd3b7, Id4, Ifrd2,
Ing5, Ints3, Itpa, Itpr3, Jag1, Kcnt2, Kpna2, Krt222, Lcmt1, Lmntd2, Lmo4, Man1b1, Map3k6, Mast2, Matr3, Mbd1, Mgat4b, Mia3, Mink1, Mpp3, Mthfd1l, Myl7, Myo10, Myo15a, Nasp,
Nbr1, Ncbp3, Ndc1, Nfic, Ninl, Nphp4, Nsun2, Nup160, Obscn, Pidd1, Pkm, Pla2r1, Pom121, Ppm1j, Ppp1r7, Ppp2r5d, Prpf19, Ptgir, Ptov1, Ptp4a2, Qtrt2, Rab24, Rad21, Ranbp3, Raver1,
Rbfox2, Rbm19, Rcc2, Rdh13, Rfc4, Rhbdd2, Rnf112, Rnf167, Rps6kb2, Sae1, Sardh, Scrib, Sec24b, Sirt6, Ska3, Slc12a2, Slc12a9, Slc39a13, Smurf2, Snd1, Sntb2, Snx17, Spen, Srebf1, Srsf1,
Stat1, Stat6, Stc1, Stradb, Sult1a1, Sympk, Syne1, Synpo, Taf1, Tcirg1, Tenm2, Tenm3, Terf2, Tm7sf2, Tmem176b, Tmem184b, Tmf1, Tmsb4x, Tnik, Tomm20, Tomm34, Top3a, Tp53bp2, Tp73, Trio,
Trmt1l, Trpv1, Trub2, Uba7, Ubap2, Ube2c, Unc13d, Unc50, Unkl, Ush2a, Usp36, Usp5, Vps13c, Washc4, Xaf1, Xirp1, Xkr4, Yrdc, Zbtb46, Zdhhc17, Zfp715, Zfp821, Zfp846

Further genes annotated to more specific terms (123):
- Acvr1b (activin A receptor type 1B)
- Ada (adenosine deaminase)
- Adamts2 (ADAM metallopeptidase with thrombospondin type 1 motif, 2)
- Ago1 (argonaute RISC component 1)
- Ago2 (argonaute RISC catalytic component 2)
- Anxa2 (annexin A2)
- Apoa1 (apolipoprotein A1)
- Bcl2 (BCL2, apoptosis regulator)
- Birc7 (baculoviral IAP repeat-containing 7)
- C9 (complement C9)
- Calb2 (calbindin 2)
- Ccl27 (C-C motif chemokine ligand 27)
- Ccl3 (C-C motif chemokine ligand 3)
- Ccl5 (C-C motif chemokine ligand 5)
- Ccl7 (C-C motif chemokine ligand 7)
- Ccne2 (cyclin E2)
- Cd40 (CD40 molecule)
- Cdh5 (cadherin 5)
- Cdk6 (cyclin-dependent kinase 6)
- Cdkn1a (cyclin-dependent kinase inhibitor 1A)
- Cfap45 (cilia and flagella associated protein 45)
- Chrna7 (cholinergic receptor nicotinic alpha 7 subunit)
- Cldn10 (claudin 10)
- Cldn15 (claudin 15)
- Cldn4 (claudin 4)
- Cldn5 (claudin 5)
- Cldn8 (claudin 8)
- Clec11a (C-type lectin domain containing 11A)
- Col12a1 (collagen type XII alpha 1 chain)
- Copg1 (coat protein complex I subunit gamma 1)
- Csf1 (colony stimulating factor 1)
- Csf1r (colony stimulating factor 1 receptor)
- Ctnnb1 (catenin beta 1)
- Cxcl12 (C-X-C motif chemokine ligand 12)
- Cxcl13 (C-X-C motif chemokine ligand 13)
- Cxcl9 (C-X-C motif chemokine ligand 9)
- Ddx3x (DEAD-box helicase 3, X-linked)
- Ddx51 (DEAD-box helicase 51)
- Emx2 (empty spiracles homeobox 2)
- Enox2 (ecto-NOX disulfide-thiol exchanger 2)
- Ezh2 (enhancer of zeste 2 polycomb repressive complex 2 subunit)
- F9 (coagulation factor IX)
- Fgd6 (FYVE, RhoGEF and PH domain containing 6)
- Fgf18 (fibroblast growth factor 18)
- Fgf9 (fibroblast growth factor 9)
- Fn1 (fibronectin 1)
- Fth1 (ferritin heavy chain 1)
- Gpr27 (G protein-coupled receptor 27)
- Gpr37 (G protein-coupled receptor 37)
- Hdac4 (histone deacetylase 4)
- Heph (hephaestin)
- Hgf (hepatocyte growth factor)
- Htra1 (HtrA serine peptidase 1)
- Icam2 (intercellular adhesion molecule 2)
- Igf2bp3 (insulin-like growth factor 2 mRNA binding protein 3)
- Il12b (interleukin 12B)
- Il1a (interleukin 1 alpha)
- Il2ra (interleukin 2 receptor subunit alpha)
- Il3 (interleukin 3)
- Il4 (interleukin 4)
- Il6 (interleukin 6)
- Il7r (interleukin 7 receptor)
- Ilk (integrin-linked kinase)
- Kat5 (lysine acetyltransferase 5)
- Kdm6a (lysine demethylase 6A)
- Kit (KIT proto-oncogene receptor tyrosine kinase)
- Lats1 (large tumor suppressor kinase 1)
- Lats2 (large tumor suppressor kinase 2)
- Limch1 (LIM and calponin homology domains 1)
- Lta (lymphotoxin alpha)
- Mcam (melanoma cell adhesion molecule)
- Mdk (midkine)
- Mecom (MDS1 and EVI1 complex locus)
- Met (MET proto-oncogene, receptor tyrosine kinase)
- Mif (macrophage migration inhibitory factor)
- Mir125a (microRNA 125a)
- Mir126a (microRNA 126a)
- Mir192 (microRNA 192)
- Mir193a (microRNA 193a)
- Mir200b (microRNA 200b)
- Mir32 (microRNA 32)
- Mir484 (microRNA 484)
- Mlana (melan-A)
- Mlh1 (mutL homolog 1)
- Mtmr4 (myotubularin related protein 4)
- Nanos1 (nanos C2HC-type zinc finger 1)
- Nat2 (N-acetyltransferase 2)
- Ncoa2 (nuclear receptor coactivator 2)
- Ngf (nerve growth factor)
- Osmr (oncostatin M receptor)
- Parp1 (poly (ADP-ribose) polymerase 1)
- Pdpn (podoplanin)
- Pllp (plasmolipin)
- Ptprf (protein tyrosine phosphatase, receptor type, F)
- Pycard (PYD and CARD domain containing)
- Raf1 (Raf-1 proto-oncogene, serine/threonine kinase)
- Rxra (retinoid X receptor alpha)
- Ryr2 (ryanodine receptor 2)
- S100b (S100 calcium binding protein B)
- Sdc1 (syndecan 1)
- Sema4f (semaphorin 4F)
- Serpina4 (serpin family A member 4)
- Setd2 (SET domain containing 2, histone lysine methyltransferase)
- Setdb1 (SET domain bifurcated histone lysine methyltransferase 1)
- Sf3b1 (splicing factor 3b, subunit 1)
- Shbg (sex hormone binding globulin)
- Slc22a5 (solute carrier family 22 member 5)
- Slc2a1 (solute carrier family 2 member 1)
- Slc7a5 (solute carrier family 7 member 5)
- Smarca2 (SWI/SNF related BAF chromatin remodeling complex subunit ATPase 2)
- Smo (smoothened, frizzled class receptor)
- Tbl1xr1 (TBL1X/Y related 1)
- Tf (transferrin)
- Tfdp2 (transcription factor Dp-2)
- Tgfb2 (transforming growth factor, beta 2)
- Tnfrsf8 (TNF receptor superfamily member 8)
- Traf7 (TNF receptor associated factor 7)
- Txn1 (thioredoxin 1)
- Ulk2 (unc-51 like autophagy activating kinase 2)
- Vim (vimentin)
- Wnt3 (Wnt family member 3)
- Wt1 (WT1 transcription factor)
- Wwc1 (WW and C2 domain containing 1)
